Disease: peroxisome biogenesis disorder 6A
Species: Xenopus laevis
Database: Alliance of Genome Resources disease annotations
Description: A Zellweger syndrome that has material basis in homozygous or compound heterozygous mutation in the PEX10 gene on chromosome 1p36.
Identifier: DOID:0080481
Synonyms: PBD6A; Peroxisome Biogenesis Disorder 6A (Zellweger)
Parent terms: is a peroxisomal biogenesis disorder; is a Zellweger syndrome
Evidence codes: IEA electronic annotation

Associated genes (2):
- pex10.S (peroxisomal biogenesis factor 10 S homeolog): implicated via orthology, IEA based on PEX10 (Hsa)
- pex10.L (peroxisomal biogenesis factor 10 L homeolog): implicated via orthology, IEA based on PEX10 (Hsa)
